Relations of Homo sapiens MTHFD1 in curated interaction databases, through Pathway Commons

MTHFD1 interacts with AAR2 (BioGRID) [PMID 28515276]; AARS1 (HPRD) [PMID 16263121]; ABCF1 (DIP) [PMID 26751641]; ABCF2 (BioGRID) [PMID 26344197]; ACE2 (BioGRID) [PMID 36057605]; ACSL3 (BioGRID) [PMID 22939629]; ACTC1 (BioGRID) [PMID 30890647]; ACTG1 (HPRD) [PMID 16263121]; ACTN1 (HPRD) [PMID 16263121]; ACTR2 (BioGRID) [PMID 35271311]; ADRB2 (BioGRID) [PMID 23798571]; AGR2 (BioGRID) [PMID 30575818]; AGRN (BioGRID) [PMID 29872149]; AHCY (BioGRID) [PMID 35831314]; AHNAK (IntAct/BioGRID) [PMID 30021884]; AIMP2 (BioGRID) [PMID 35546148]; ALDH18A1 (BioGRID) [PMID 22939629, 24981860]; ALDH1B1 (BioGRID) [PMID 35831314]; ALDOA (HPRD) [PMID 16263121]; ANG (IntAct) [PMID 28777577]; AP2A1 (DIP) [PMID 26751641]; ARF6 (IntAct) [PMID 17353931]; ARHGAP24 (BioGRID) [PMID 36168627]; ARMC5 (BioGRID) [PMID 35687106]; ASXL1 (BioGRID) [PMID 36180891].
MTHFD1 interacts with ASXL2 (BioGRID) [PMID 36180891]; ATF1 (BioGRID) [PMID 25192599]; BAG1 (BioGRID) [PMID 34428256]; BAP1 (BioGRID) [PMID 35446349]; BIRC3 (BioGRID) [PMID 30948266]; BRCA1 (BioGRID) [PMID 26831064]; BRD4 (BioGRID) [PMID 31239290]; BRD7 (BioGRID) [PMID 30940648]; C19orf53 (DIP) [PMID 26751641]; CA10 (IntAct/BioGRID) [PMID 26186194, 28514442]; CAV1 (IntAct/BioGRID) [PMID 31980649]; CAVIN3 (BioGRID) [PMID 22939629]; CCDC8 (BioGRID) [PMID 24711643]; CCNA1 (IntAct) [PMID 17353931]; CCNF (BioGRID) [PMID 36114006]; CCT7 (BioGRID) [PMID 35831314]; CD274 (BioGRID) [PMID 32941674, 36376293]; CD81 (BioGRID) [PMID 23463506]; CDC34 (BioGRID) [PMID 29564676]; CDC73 (BioGRID) [PMID 27462432]; CDH2 (BioGRID) [PMID 22939629]; CDK2 (IntAct/BioGRID) [PMID 17353931, 21319273]; CFTR (IntAct/BioGRID) [PMID 26618866, 29924966, 36012204]; CHD1 (DIP) [PMID 26751641]; CLTC (BioGRID) [PMID 35831314].
MTHFD1 interacts with CNN1 (BioGRID) [PMID 26344197]; CNR2 (IntAct/BioGRID) [PMID 31616248]; COP1 (BioGRID) [PMID 37689310]; COPB2 (DIP) [PMID 26751641]; CRY1 (BioGRID) [PMID 25756610]; CRY2 (BioGRID) [PMID 25756610]; CTNNB1 (BioGRID) [PMID 27684187]; CUL2 (IntAct/BioGRID) [PMID 21145461]; CUL3 (IntAct/BioGRID) [PMID 21145461, 35563538]; CUL7 (BioGRID) [PMID 24711643]; CYLD (BioGRID) [PMID 31067453]; DBN1 (BioGRID) [PMID 22939629]; DCUN1D1 (IntAct/BioGRID) [PMID 21145461]; DDR2 (IntAct/BioGRID) [PMID 35384245]; DDX24 (DIP) [PMID 26751641]; DHX9 (DIP) [PMID 26751641]; DLD (IntAct/BioGRID) [PMID 29128334]; DNAJC17 (IntAct/BioGRID) [PMID 30021884]; DNAJC7 (BioGRID) [PMID 35831314]; DNM1L (IntAct/BioGRID) [PMID 29128334]; DUX4 (IntAct/BioGRID) [PMID 26816005]; DVL2 (BioGRID) [PMID 36398662]; DYRK2 (IntAct) [PMID 32707033]; E2F1 (BIND) [PMID 12808131]; E2F4 (BIND) [PMID 11799066].
MTHFD1 interacts with EEF2 (HPRD) [PMID 16263121]; EFTUD2 (BioGRID) [PMID 28515276]; EGLN3 (BioGRID) [PMID 26972000]; EIF3G (BioGRID) [PMID 26344197]; EIF3H (HPRD) [PMID 16263121]; EIF3M (HPRD) [PMID 16263121]; ESR1 (IntAct/BioGRID) [PMID 20348541, 31527615]; ESR2 (BioGRID) [PMID 29509190]; EZH2 (BioGRID) [PMID 36517590]; FAF2 (BioGRID) [PMID 22939629]; FASN (HPRD) [PMID 16263121]; FBXO25 (BioGRID) [PMID 20473970]; FBXO6 (BioGRID) [PMID 22268729]; FBXO7 (BioGRID) [PMID 27503909]; FBXW7 (BioGRID) [PMID 33658012]; FHL2 (BioGRID) [PMID 33961781]; FKBP4 (BioGRID) [PMID 35831314]; FLNA (HPRD) [PMID 16263121]; FNDC3A (BioGRID) [PMID 32963011]; FUS (BioGRID) [PMID 25192599]; G3BP1 (BioGRID) [PMID 26777405]; GAA (BioGRID) [PMID 22939629]; GABARAP (IntAct) [PMID 20562859]; GABARAPL1 (IntAct) [PMID 20562859]; GAN (BioGRID) [PMID 26460568].
MTHFD1 interacts with GAPDH (HPRD) [PMID 16263121]; GGCT (BioGRID) [PMID 35831314]; GH1 (IntAct) [PMID 17353931]; GNAI2 (HPRD) [PMID 16263121]; GNB2 (BioGRID) [PMID 37689310]; GRAMD4 (BioGRID) [PMID 34841685]; GSK3B (BioGRID) [PMID 30711629]; HDAC5 (BioGRID) [PMID 21081666]; HDAC6 (BioGRID) [PMID 35676659]; HEXIM1 (BioGRID) [PMID 29845934]; HLA-B (IntAct) [PMID 17353931]; HNF1A (BIND) [PMID 14988562]; HNF4A (BIND) [PMID 14988562]; HNRNPA2B1 (BioGRID) [PMID 35831314]; HNRNPF (BioGRID) [PMID 35831314]; HSF1 (BioGRID) [PMID 36339263]; HSP90AA1 (BioGRID) [PMID 16263121]; HSP90AB1 (IntAct/BioGRID/HPRD) [PMID 16263121]; HSPA1A (HPRD) [PMID 16263121]; HSPA1B (HPRD) [PMID 16263121]; HSPA8 (BioGRID) [PMID 27684187]; HSPH1 (HPRD) [PMID 16263121]; HTRA2 (BioGRID) [PMID 31536960]; IARS2 (BioGRID/HPRD) [PMID 16263121, 22939629]; ILF3 (BioGRID) [PMID 35831314].
MTHFD1 interacts with IQCH (IntAct/BioGRID) [PMID 30021884]; ISG15 (BioGRID) [PMID 33024031]; ITFG1 (BioGRID) [PMID 25437307]; JUN (IntAct) [PMID 25609649]; KAT6A (BioGRID) [PMID 36180891]; KBTBD4 (BioGRID) [PMID 33417871]; KCTD9 (BioGRID) [PMID 36055981]; KDM1A (IntAct/DIP) [PMID 26751641]; KIF2A (DIP) [PMID 26751641]; LDHA (HPRD) [PMID 16263121]; LOXL2 (BioGRID) [PMID 31409639]; LRRK2 (IntAct) [PMID 31046837]; LUC7L2 (BioGRID) [PMID 35831314]; MAP1B (BioGRID) [PMID 35777956]; MAP1LC3A (IntAct) [PMID 20562859]; MAP1LC3B (BioGRID) [PMID 31006538]; MAP2K2 (IntAct/BioGRID) [PMID 32707033]; MAP3K7 (IntAct/BioGRID) [PMID 32707033]; MAPT (IntAct/BioGRID) [PMID 26269332]; MAT2A (BioGRID) [PMID 22863883]; MAX (BIND) [PMID 12808131]; MCC (IntAct/BioGRID) [PMID 17353931]; MCCC2 (BioGRID) [PMID 35831314]; MCM2 (BioGRID) [PMID 25963833]; MDH1 (HPRD) [PMID 16263121].
MTHFD1 interacts with MEX3C (BioGRID) [PMID 26471122]; MME (IntAct/BioGRID) [PMID 17342744]; MOB3C (BioGRID) [PMID 37536630]; MRPL23 (BioGRID) [PMID 22939629]; MRPL49 (BioGRID) [PMID 22939629]; MRPL58 (BioGRID) [PMID 22939629]; MYC (BIND/BioGRID) [PMID 12808131, 29467282, 36424410]; MYG1 (HPRD) [PMID 16263121]; MYH9 (HPRD) [PMID 16263121]; MYLK4 (IntAct/BioGRID) [PMID 32707033]; NAA40 (BioGRID) [PMID 33916271]; NANS (HPRD) [PMID 16263121]; NBEAL2 (IntAct) [PMID 29187380]; NBR1 (BioGRID) [PMID 33545068]; NCL (BioGRID) [PMID 35831314]; NEK7 (IntAct/BioGRID) [PMID 32707033]; NFKB1 (IntAct) [PMID 25609649]; NFX1 (BioGRID) [PMID 31059266]; NIPSNAP2 (DIP) [PMID 26751641]; NLE1 (BioGRID) [PMID 26344197]; NONO (BioGRID) [PMID 34017080]; NR2C2 (BioGRID) [PMID 30463901]; NTRK1 (BioGRID) [PMID 25921289]; NUMA1 (HPRD) [PMID 16263121]; OTUB1 (IntAct) [PMID 26752685].
MTHFD1 interacts with PAK4 (IntAct) [PMID 29100370]; PAK6 (IntAct/BioGRID) [PMID 32707033]; PAPOLA (BioGRID) [PMID 26344197]; PAPSS2 (BioGRID) [PMID 35831314]; PARK7 (IntAct/BioGRID) [PMID 29128334]; PC (BioGRID) [PMID 22939629]; PFKL (BioGRID) [PMID 26344197, 35831314]; PFKP (BioGRID) [PMID 26344197]; PGK1 (HPRD) [PMID 16263121]; PHB1 (BioGRID) [PMID 27025967]; PHGDH (BioGRID) [PMID 26344197]; PIH1D1 (BioGRID) [PMID 28515276]; PINK1 (BioGRID) [PMID 31300519]; PKM (HPRD) [PMID 16263121]; PLCB4 (DIP) [PMID 26751641]; PLEKHA4 (BioGRID) [PMID 31091453]; PLOD1 (BioGRID) [PMID 35831314]; PLS3 (BioGRID) [PMID 35831314]; POLDIP2 (BioGRID) [PMID 31536960]; PPA1 (BioGRID) [PMID 35831314]; PPT2 (BioGRID) [PMID 22939629]; PRDX1 (DIP) [PMID 26751641]; PREX1 (BioGRID) [PMID 26792863]; PRKCZ (IntAct/BioGRID) [PMID 32707033]; PRKDC (HPRD) [PMID 16263121].
MTHFD1 interacts with PRKN (IntAct/BioGRID) [PMID 25959826, 32929329, 35256949, 35509820]; PRMT1 (BioGRID) [PMID 34728620]; PRMT8 (BioGRID) [PMID 18320585]; PRPF19 (BioGRID) [PMID 26344197]; PRPF8 (BioGRID) [PMID 28515276]; PRPH (BioGRID) [PMID 22939629]; PSAT1 (HPRD) [PMID 16263121]; PSMA3 (BioGRID) [PMID 22079093]; PSMB5 (HPRD) [PMID 16263121]; PSMD12 (BioGRID) [PMID 35831314]; PSPC1 (BioGRID) [PMID 35271311]; PTBP1 (BioGRID) [PMID 35831314]; PTEN (BioGRID) [PMID 32249768]; PTPN11 (BioGRID) [PMID 35831314]; PTPN23 (BioGRID) [PMID 34761192]; RAF1 (IntAct/BioGRID) [PMID 32707033]; RBM39 (BioGRID) [PMID 28302793]; RCHY1 (BioGRID) [PMID 34091597]; RECQL4 (BioGRID) [PMID 29229926]; RIPK4 (IntAct/BioGRID) [PMID 26972000]; RNF113A (BioGRID) [PMID 35819319]; RNF123 (BioGRID) [PMID 29676528]; RNF169 (IntAct) [PMID 21252943]; RNF2 (BioGRID) [PMID 24457600]; RPA1 (BioGRID) [PMID 24332808].
MTHFD1 interacts with RPA2 (BioGRID) [PMID 24332808]; RPA3 (BioGRID) [PMID 24332808]; RPL32 (BioGRID) [PMID 22939629]; RPL35A (BioGRID) [PMID 26344197]; RPL5 (HPRD) [PMID 16263121]; RPL7 (BioGRID/HPRD) [PMID 16263121, 26344197]; RPLP0 (BioGRID/HPRD) [PMID 16263121, 26344197]; RPS16 (BioGRID) [PMID 35271311]; RPS21 (BioGRID) [PMID 22863883]; RPS3A (HPRD) [PMID 16263121]; RPS4X (HPRD) [PMID 16263121]; RPS6 (HPRD) [PMID 16263121]; RPSA (HPRD) [PMID 16263121]; RRBP1 (BioGRID) [PMID 35831314]; RUFY1 (BioGRID) [PMID 36282215]; RYBP (IntAct) [PMID 34316702]; SAR1A (BioGRID) [PMID 26344197]; SAR1B (BioGRID) [PMID 35271311]; SARS2 (BioGRID) [PMID 22939629]; SENP3 (BioGRID) [PMID 28265077]; SERF2 (HPRD) [PMID 16263121]; SF3B3 (BioGRID) [PMID 22939629]; SFPQ (DIP) [PMID 26751641]; SFXN1 (BioGRID) [PMID 22939629]; SLC7A6OS (BioGRID) [PMID 28561026].
MTHFD1 interacts with SMC2 (DIP) [PMID 26751641]; SNAI1 (BioGRID) [PMID 29331416]; SNIP1 (BioGRID) [PMID 30404004]; SNRNP70 (BioGRID) [PMID 22939629]; SOD1 (IntAct/BioGRID) [PMID 29128334]; SPDL1 (BioGRID) [PMID 30258100]; SPRTN (BioGRID) [PMID 33567341]; SPTAN1 (HPRD) [PMID 16263121]; SQSTM1 (BioGRID) [PMID 33545068]; SRSF3 (DIP) [PMID 26751641]; STIP1 (BioGRID) [PMID 33239621]; STK4 (IntAct) [PMID 23386615]; SUMO1 (BioGRID) [PMID 28265077]; SUMO2 (BioGRID) [PMID 32786267]; TAF1 (BIND) [PMID 12808131]; TCP1 (HPRD) [PMID 16263121]; TMEM165 (BioGRID) [PMID 22939629]; TMPRSS2 (BioGRID) [PMID 34709727]; TNFRSF10D (IntAct) [PMID 17353931]; TNIK (IntAct) [PMID 17353931]; TNIP2 (BioGRID) [PMID 27609421]; TP53 (BioGRID) [PMID 32807901]; TPM3 (HPRD) [PMID 16263121]; TRAF6 (IntAct/BioGRID) [PMID 17353931]; TRIM23 (BioGRID) [PMID 35844135].
MTHFD1 interacts with TRIM25 (BioGRID) [PMID 29117863]; TRIM31 (BioGRID) [PMID 34650049]; TRIM33 (BioGRID) [PMID 36261009]; TRIM67 (BioGRID) [PMID 36215168]; TXN (BioGRID) [PMID 35831314]; TXNIP (BioGRID) [PMID 29378950]; U2AF2 (BioGRID) [PMID 26641092]; UBA1 (BioGRID/HPRD) [PMID 16263121, 26344197]; UBC (BioGRID) [PMID 16196087]; UBQLN1 (BioGRID) [PMID 22863883]; UBQLN2 (BioGRID) [PMID 30442662]; UFL1 (BioGRID) [PMID 32807901]; UNC119 (BioGRID) [PMID 33961781]; USP11 (BioGRID) [PMID 33567341]; USP14 (BioGRID) [PMID 30425250]; USP53 (BioGRID) [PMID 35654790]; VCAM1 (IntAct/BioGRID) [PMID 19738201, 22623428]; VIRMA (BioGRID) [PMID 29507755]; WRAP73 (IntAct/BioGRID) [PMID 17353931]; WWP2 (BioGRID) [PMID 31048545]; XPNPEP1 (BioGRID) [PMID 26344197]; XPO1 (HPRD) [PMID 16263121]; XRN2 (DIP) [PMID 26751641]; YBX1 (BioGRID) [PMID 35831314]; ZBTB2 (BioGRID) [PMID 33301849].
MTHFD1 interacts with ZFYVE16 (BioGRID) [PMID 34761192]; ZNF746 (BioGRID) [PMID 25315684]; ZRANB1 (BioGRID) [PMID 35944360].